# cord commissures fail to reach target WBPhenotype:0000541

Organism: Caenorhabditis elegans
Source: WormEnrichr library RNAi Phenotypes WormBase 2018
Set type: genes associated with a phenotype

Genes (107):
- Y106G6H.8 (Transmembrane protein 256 homolog)
- dpy-27 (Chromosome condensation protein dpy-27)
- mdt-21 (Mediator of RNA polymerase II transcription subunit 21)
- tkr-1 (putative G-protein coupled receptor tkr-1)
- asd-2 (K Homology domain-containing protein;RNA-binding protein asd-2)
- let-355 (RNA helicase)
- ckr-1 (G-protein coupled receptors family 1 profile domain-containing protein)
- hum-5 (Unconventional myosin-Id)
- unc-73 (CRAL-TRIO domain-containing protein;DH domain-containing protein;Rho guanine nucleotide exchange factor 26;Triple functional domain protein)
- capg-1 (Condensin complex subunit capg-1)
- C38C10.3 (uncharacterized protein)
- chtb-1 (Chitin binding domain (ChtBD2) containing chtb-1)
- smd-1 (S-adenosylmethionine decarboxylase beta chain)
- W04A8.2 (Ovule protein)
- lin-59 (putative histone-lysine N-methyltransferase lin-59)
- ced-1 (Cell death abnormality protein 1)
- rnp-6 (Poly(U)-binding-splicing factor rnp-6)
- hse-5 (D-glucuronyl C5-epimerase)
- T04C9.2 (uncharacterized protein)
- pqn-20 (Prion-like-(Q/N-rich)-domain-bearing protein)
- eif-3.H (Eukaryotic translation initiation factor 3 subunit H)
- C48E7.7 (MS Related Protein)
- T28A8.3 (SPK domain-containing protein)
- F54D8.6 (C2H2-type domain-containing protein)
- unc-13 (Phorbol ester/diacylglycerol-binding protein unc-13;Protein kinase C)
- Y34D9A.3 (MIF4G domain-containing protein;THO complex subunit 2;TPR_REGION domain-containing protein;uncharacterized protein)
- strd-1 (STE20-related kinase adapter protein strd-1)
- W03D8.8 (BAAT/acyl-CoA thioester hydrolase protein)
- nmy-2 (Myosin-11)
- let-526 (ARID domain-containing protein)
- unc-40 (Netrin receptor unc-40)
- Y48G1C.8 (DUF7747 domain-containing protein)
- ZK973.8 (BTB domain-containing protein)
- T24D1.3 (RING-type domain-containing protein)
- mdt-18 (Mediator of RNA polymerase II transcription subunit 18)
- F47G4.14 (uncharacterized protein)
- T15D6.9 (Nucleotid_trans domain-containing protein)
- delm-2 (DEgenerin Linked to Mechanosensation)
- Y55D5A.1 (Mediator complex subunit 8)
- hmg-3 (FACT complex subunit ssrp1-B)
- K12H6.2 (Ig-like domain-containing protein)
- lcmt-1 (Leucine carboxyl methyltransferase 1)
- F26E4.5 (Tyrosine-protein kinase)
- lbp-5 (Fatty acid-binding protein homolog 5)
- trpp-8 (Trafficking protein particle complex subunit 8)
- ZC262.7 (Kinesin motor domain-containing protein)
- pry-1 (Axin-like protein pry-1)
- unc-50 (Protein unc-50)
- lpd-3 (Bridge-like lipid transfer protein family member 1 C-terminal domain-containing protein)
- Y106G6A.4 (BAR domain-containing protein)
- dhs-9 (Dehydrogenase/reductase SDR family member 1)
- cpn-1 (Calponin-homology (CH) domain-containing protein)
- unc-116 (Kinesin heavy chain)
- cepr-104.1 (CEntrosomal Protein Related)
- epg-8 (MRG domain-containing protein)
- ham-3 (SWI/SNF chromatin-remodeling accessory subunit 1)
- F47B3.6 (Protein-tyrosine phosphatase)
- ceh-13 (Homeobox protein ceh-13)
- Y105E8B.9 (Beta-glucuronidase)
- C09D4.1 (putative MFS-type transporter C09D4.1)
- slc-25A42 (Mitochondrial coenzyme A transporter SLC25A42)
- Y37H9A.1 (Copper transport protein 86)
- hmg-4 (FACT complex subunit SSRP1-A)
- zfr-1 (DZF domain-containing protein)
- unc-70 (Spectrin beta chain)
- wwp-1 (E3 ubiquitin-protein ligase wwp-1)
- W03A5.1 (Protein kinase domain-containing protein)
- D2007.2 (MSP domain-containing protein;Major sperm protein)
- F26B1.8 (MS Related Protein)
- set-25 (Histone-lysine N-methyltransferase set-25)
- dex-1 (Dendrite extension defective protein 1)
- golg-4 (GRIP domain-containing protein)
- lem-3 (Ankyrin repeat and LEM domain-containing protein 1 homolog)
- F54H12.2 (uncharacterized protein)
- F44E2.4 (LDL receptor domain-containing protein)
- B0041.8 (Plus3 domain-containing protein)
- B0041.5 (Solute carrier family 35 member F5)
- unc-95 (LIM domain-containing protein unc-95)
- ceh-99 (Homeobox domain-containing protein)
- ZC581.9 (Protein kinase domain-containing protein)
- K09F6.5 (pseudo)
- sur-2 (Mediator of RNA polymerase II transcription subunit 23)
- dsbn-1 (Dysbindin protein homolog)
- eak-6 (Tyrosine-protein phosphatase non-receptor type eak-6)
- C17F3.1 (Lipoprotein)
- fbxb-93 (F-box domain-containing protein)
- sftb-2 (PSP proline-rich domain-containing protein)
- T08B2.12 (MS Related Protein)
- rpl-17 (Large ribosomal subunit protein uL22)
- grl-22 (Ground-like domain-containing protein)
- acd-1 (DEgenerin Like)
- rpom-1 (DNA-directed RNA polymerase)
- unc-71 (Disintegrin and metalloproteinase domain-containing protein unc-71)
- nas-5 (Zinc metalloproteinase nas-5)
- tbx-9 (T-box transcription factor tbx-9)
- cnd-1 (Neurogenic differentiation factor 1)
- syx-16 (t-SNARE coiled-coil homology domain-containing protein)
- cup-2 (Derlin-1)
- klu-2 (C2H2-type domain-containing protein)
- cua-1 (P-type Cu(+) transporter)
- pde-6 (Phosphodiesterase;putative 3',5'-cyclic phosphodiesterase pde-6)
- F34H10.1 (putative ribosomal protein F34H10.1)
- lin-39 (Homeobox protein lin-39)
- K08C9.7 (pseudo)
- F47B3.1 (Protein-tyrosine phosphatase)
- unc-101 (AP-1 complex subunit mu-1-I;MHD domain-containing protein)
- Y56A3A.2 (Membrane-bound transcription factor site-2 protease)
